GDP-dissociation inhibitor binding (GO:0051021)
Mus musculus, miEAA, GO Annotations indirect mature

microRNAs (2):
mmu-miR-136-5p, mmu-miR-301b-3p
